# Blood expression cluster 33: Non-specific - ATP binding

Organism: Homo sapiens
Source: Human Protein Atlas

Genes (757):
AAMP, AARS1, ABCD3, ABCE1, ABCF1, ABRAXAS2, ACAT1, ACOT1, ACOT13, ACOT2, ACVR2A, ADSL, AFG2B, AFG3L2, AHR, AIG1, AIMP2, AKAP8, AKAP8L, ALDH1B1, ALDH3A2, ALKBH8, ANAPC2, ANGEL1, ANKDD1A,
ANKFY1, ANKRD35, AP2B1, AP4E1, AP5S1, APOL3, APOL6, ARAP2, ARCN1, ARHGEF1, ARHGEF19, ARL2BP, ARMC2, ARMC6, ASB9, ATG16L1, ATP1A1, ATP1B3, ATP2A2, ATP2B4, ATP5F1C, ATP8B3, ATR, ATXN10, ATXN7L2,
BCL2L13, BCOR, BMP1, BMS1, BOLA2-SMG1P6, BORCS5, BRAT1, BRD2, BTF3, C12orf43, C16orf95, C17orf114, C1orf216, C6orf136, CACNB1, CAD, CADM1, CAPN2, CAPRIN1, CAPS, CARS1, CCAR2, CCDC134, CCDC43, CCDC88C,
CCNF, CCNL1, CCT4, CD48, CDC73, CDK10, CDK5R1, CDK5RAP1, CDKN1B, CDYL2, CENPN, CEP15, CERK, CES2, CHERP, CHST7, CHTF18, CHTF8, CHURC1, CHURC1-FNTB, CIBAR1, CISD1, CLDND2, CLPP, CNIH1,
CNOT1, COA6, COASY, COG4, COG8, COPB1, COPG2, COPS2, CPSF1, CPT1B, CRACR2A, CRAT, CRKL, CRYBG1, CRYL1, CSE1L, CSNK1G1, CSNK2A1, CTDSPL2, CTNNB1, CUL5, CUL9, CYP4V2, CYTH3, DAP3,
DCLRE1B, DDX19A, DDX39A, DDX39B, DDX3Y, DDX47, DDX52, DDX56, DDX60, DEF6, DGCR6, DGKE, DGKQ, DHX37, DHX38, DHX9, DIABLO, DIS3L, DIS3L2, DMAC2, DMTN, DNAAF5, DNAJC1, DNPH1, DOHH,
DOLPP1, DOP1A, DPH6, DPM1, DR1, DRC9, DROSHA, DTNA, DUSP10, E4F1, ECHDC2, EDEM3, EEF1A1, EEF1AKMT1, EEF1AKMT3, EFR3A, EHBP1, EHD4, EIF2S1, EIF3C, EIF3CL, EIF3D, EIF3E, EIF3F, EIF3H,
EIF4B, ELF4, EMB, EMC1, ENDOG, ENO1, ENSG00000255639, ENSG00000256500, ENSG00000270249, ENSG00000273155, ENSG00000284057, ENSG00000284776, ENSG00000285253, ENSG00000289760, EPHB6, EPRS1, EPSTI1, ERCC8, ERMARD, ERMP1, ETFA, ETV7, EXOC4, EXOC5, F8,
FAM111A, FAM13A, FAM156A, FAM199X, FAM50B, FAM76B, FBXL8, FBXO21, FBXO33, FBXO36, FBXW9, FEM1B, FERRY3, FITM2, FKBP5, FLNA, FMR1, FUBP1, FUS, FXN, FYCO1, GATB, GBP1, GBP4, GBP5,
GDAP1, GEMIN6, GGACT, GIMAP1, GIMAP2, GIMAP4, GIT1, GLG1, GLRX3, GMDS, GMPS, GNE, GNPDA1, GPAT4, GPD1L, GPR132, GPR155, GPR19, GPRC5B, GPRIN3, GSDMD, GSS, GSTK1, GTF2A1, GTF2H2,
GTF2H3, GTF3C1, GTPBP4, H2BC26, H3C1, HACL2, HCST, HDAC11, HDAC2, HEATR3, HECA, HEG1, HERC3, HERC5, HIBADH, HIGD2A, HNRNPA1L3, HNRNPF, HNRNPH3, HNRNPR, HSD11B1L, HSD17B8, HSPA14, HSPA9, HSPD1,
HSPH1, HTT, IARS2, ICMT, IDE, IDUA, IFI44, IFT140, IGHMBP2, IKBKE, IL10RA, IL12RB1, IL21R, IL27RA, IL6ST, INCA1, INTS2, IPO5, IPO7, IPPK, IQCK, ITPKC, IZUMO4, JAK3, JOSD1,
KAT2B, KAT7, KBTBD6, KCTD10, KCTD13, KCTD17, KDM3A, KDM5C, KDM8, KDSR, KHK, KIF5A, KIFBP, KLHL11, KLHL22, KNOP1, KPNA3, KYAT3, L3HYPDH, LANCL2, LDHA, LEPR, LETMD1, LIN9, LIPC,
LOC122455342, LPAR6, LPCAT4, LRRC37B, LRRC45, LRRC46, LRRC8C, LRRC8D, LSM12, LSM6, LTB4R2, LZTR1, MAD2L1BP, MAN2C1, MAP2K5, MAP3K6, MAP3K7, MAPK6, MASTL, MAT2A, MAU2, MCM3AP, MCUB, MCUR1, MED12,
MED15, MED23, METAP1, MFSD11, MGST3, MIDEAS, MIEF1, MIGA2, MLST8, MMUT, MOK, MON1A, MORN1, MOV10, MPDU1, MPI, MROH1, MRPS14, MRPS27, MRPS35, MRPS9, MSH6, MTFR1, MTMR8, MTX2,
MUTYH, MVB12B, MYG1, MYO1G, NAA16, NAB1, NAP1L1, NARS2, NAXD, NCBP1, NCDN, NDRG3, NDST2, NDUFAF2, NDUFB5, NF2, NFIA, NFS1, NFYA, NHLRC3, NIP7, NME7, NNT, NOB1, NOL10,
NOL4L, NOLC1, NOP14, NOP2, NUB1, NUDCD1, NUDT14, NUDT15, NUDT7, NUDT9, NUP188, NUP205, NUP54, NXF1, NXT2, OAS2, OAZ3, ODR4, OGDH, OPA3, ORC1, OSBP2, OXA1L, OXSM, PALB2,
PAN2, PANK3, PANX1, PARP2, PARS2, PAXBP1, PCCA, PCED1A, PCNX1, PCSK5, PCYOX1L, PDCD11, PDGFRB, PDHX, PDP1, PDSS2, PDZD11, PEPD, PER2, PER3, PEX19, PEX26, PEX7, PFKL, PGAP2,
PHF13, PHF19, PHLDA2, PIAS4, PICK1, PIDD1, PIERCE1, PKNOX1, PLCB1, PLK3, PNO1, PNPO, POC1A, POFUT3, POGLUT1, POLDIP3, POLR1B, POLR1F, POLR1H, POLR3A, POLR3F, POMGNT2, POMT1, POP4, PORCN,
POT1, PPA1, PPIL2, PPM1M, PPP1R16A, PPP2R5C, PPP2R5E, PPP6R2, PRDX1, PRMT3, PROCR, PROSER1, PRPF18, PRPF3, PRR5, PRUNE1, PRXL2B, PSKH1, PSMC4, PSMD8, PTCD2, PTGES3, PTRH1, PUDP, PUF60,
PUM3, PXMP4, PYGB, QRICH1, RAB38, RAB9A, RABL2A, RABL3, RAPH1, RARS1, RASA1, RBM12, RBMXL1, RCCD1, RCN1, RECK, RECQL, REEP3, REEP6, RETSAT, REX1BD, RFK, RGPD8, RGS10, RGS3,
RIBC1, RIDA, RIPK1, RIPK3, RNF138, RPL4, RPP38, RPP40, RPS3, RPTOR, RPUSD4, RSL1D1, RSL24D1, RTCA, RTL6, RTP4, RUMY1, SAAL1, SAMD1, SAMHD1, SAP30, SARS2, SAXO6, SCD5, SCFD2,
SDAD1, SDCBP2, SEC11A, SEC24C, SEC61A2, SENP8, SEPTIN10, SEPTIN4, SEPTIN8, SERBP1, SERINC5, SERPINB9, SESN2, SETD7, SF3B1, SGSH, SH3KBP1, SHF, SHQ1, SIGMAR1, SLAMF8, SLC11A2, SLC12A4, SLC12A7, SLC16A7,
SLC20A2, SLC25A22, SLC25A3, SLC25A40, SLC25A5, SLC26A11, SLC35A4, SLC35B4, SLC35E2B, SLC43A1, SLC45A1, SLC4A7, SLC9A6, SLC9A9, SMAD2, SMARCA5, SMARCD2, SMC1A, SMC2, SMN1, SMPD4, SNRPE, SNTB2, SNX19, SOCS4,
SOS1, SPAST, SPATA13, SPATA2, SPIN2B, SPN, SPRTN, SREBF1, SRR, SRSF5, SRSF6, SSX2IP, STAT1, STAT5A, STIM1, STIMATE, STING1, STOM, STRIP1, SUN1, SYNC, SYNCRIP, SYNJ2BP, SYNJ2BP-COX16, SYT15,
TAB2, TACO1, TAF15, TAF2, TAF5, TBC1D15, TBL3, TCAF1, TCEAL4, TCF12, TECPR1, TECR, TEFM, TEP1, THAP11, THEM5, TICAM1, TIMMDC1, TIPIN, TLDC2, TMA7B, TMC6, TMCO4, TMEM250, TMPO,
TMX3, TNFRSF10D, TNFRSF14, TNFRSF9, TNFSF12, TNFSF8, TNPO1, TNPO3, TPK1, TPM4, TPRG1, TRA2A, TRAF7, TRAIP, TRAP1, TRAPPC13, TRAPPC6B, TRIM14, TRIM26, TRMT2A, TRMT6, TRMT61A, TSPAN14, TSPAN17, TSR1,
TTC5, TTF2, TUBB, TUBGCP2, TUFT1, TULP4, TXNL4B, TYW2, UBE2Z, UBE3C, UBE4B, UBR5, UHMK1, ULK3, UNC119B, UQCRC2, URGCP, UROS, USP14, USP38, USP5, USP9X, UTP11, UTP4, VANGL1,
VARS2, VDAC1, VEZT, VILL, VIPR1, VPS45, VPS50, VPS52, WASHC1, WASHC2A, WASHC5, WDCP, WDR24, WDR3, WDR36, WDR43, WDR46, WDR55, WDR5B, WDR62, WDR75, WRAP73, XPNPEP2, XPO4, YTHDF1,
ZBED4, ZBED8L, ZBTB11, ZBTB21, ZBTB43, ZDHHC20, ZFAND1, ZFYVE19, ZFYVE27, ZGPAT, ZHX1, ZKSCAN5, ZMYM2, ZNF232, ZNF280C, ZNF324B, ZNF335, ZNF345, ZNF346, ZNF384, ZNF408, ZNF449, ZNF460, ZNF57, ZNF570,
ZNF616, ZNF689, ZNF71, ZNF74, ZNF862, ZW10, ZYG11B
